miR-142-3p.1 (seed GUAGUGU)
Homo sapiens, TargetScanHuman 8.0

Members: hsa-miR-142-3p.1 UGUAGUGUUUCCUACUUUAUGGA

Method: default predictions from seed matches in 3' UTRs; a lower score predicts stronger repression

Cumulative weighted context++ score -0.4 or lower (97):
AKT1S1, ANK3, ANKRD11, APC, ARL1, ARL15, ASH1L, BAZ1A, BMAL1, BOD1, C5orf24, C9orf72, CCNJ, CCNT2, CDC14A, CFL2, CLIC4, CLTA, CNIH4, COG4, CPEB2, CXADR, DCUN1D4, DNAAF9, EPN1,
FAM114A1, FBXO3, FLVCR1, FNTB, FOXO4, GAB1, GNB2, HAVCR1, HEATR5A, HMGA2, HSPE1-MOB4, IER3, INPP5A, ITGAV, ITGB8, KIF5B, LCOR, LMO3, LRRC1, LRRC32, MANBAL, MAP3K11, MARCKS, MIGA1, MOB4,
MORF4L2, MRFAP1, MYLK, NCK2, NKX2-3, NR2F6, PATZ1, PDE4B, PPP1R37, PRLR, PSMB5, PTPN23, RAB11FIP2, RAB2A, RAB3A, RAC1, RGL2, RHEB, RHOBTB3, RICTOR, RTL8A, RTL8C, S1PR3, SEC22A, SERAC1,
SIK1, SLC1A3, SLC35A1, SLC35F5, SLC37A3, SLC49A4, STAM, STRN3, STX12, TAB2, TAOK1, TARDBP, TASOR2, TFG, TMEM200B, TMEM59, TSEN34, TWF1, WASL, ZBTB41, ZCCHC14, ZEB2

Score from -0.4 to -0.2 (155):
RNF24, CTNND1, MAP2K6, KAT2B, PPP1R10, COPG1, USP6NL, FMNL2, DYNC1LI2, HECTD1, PLCB1, IPO7, SGK1, SNX18, SH2B1, TBC1D2B, CELF2, PCGF3, FKBP1A, AFF2, CLOCK, TEAD1, NDC1, MAP4K3, LLGL2,
HMGB1, ARK2N, PLEKHA3, ERC1, CRTAM, GNAQ, LRRC59, UTY, RAB1A, XPO1, SMUG1, ZBTB20, KCNS2, RSF1, EDEM3, RFWD3, TEX2, PPP3CA, BCLAF1, RAB3D, PARD6B, SP8, PICALM, CASK, PIK3R6,
PPP1R15B, CCDC6, SKP1, GHR, TGFBR1, ASB7, SLC6A11, GFI1, CTTN, TBL1X, UTRN, GPR137C, CLCN5, ZNF217, BACH1, PROM1, ZBTB10, SPRED1, TAGAP, BRWD3, STIMATE, ZCCHC24, PIP4P1, ADAMTS3, PAFAH1B2,
VAMP3, MTMR9, PROX1, PGRMC2, TESK2, LRP1B, TENT4A, ABCD3, NSF, ATXN1L, KCNJ6, STX7, STAM2, TMED7, TMEM115, ZNF395, MARCHF1, P2RY1, PUM1, SMG1, STAU1, KDM6A, MOCS1, PSMD11, TIRAP,
FBXO21, KAT7, KDELR2, RAB40C, PDE8A, CD84, ZNF831, PRRG1, IL6ST, RBM47, CHURC1-FNTB, RNF103-CHMP3, GOLGA1, TP53INP2, CHMP3, CRK, MTCH1, SERP1, RPRD1A, TNKS, ATF7IP, MBD6, BNC2, TPM4, RARG,
SLCO4C1, MYH10, MMGT1, SLC38A4, ITGA8, IRAK1, ATG16L1, NSD3, ACBD5, LRRC17, RAB12, LPP, ROCK2, EHF, ATP2A2, IL7R, RBMS1, ARHGEF2, GPCPD1, PIK3CG, BTBD7, GTF2A1, TIPARP, SUCO, HMGA1,
ARID5B, PMAIP1, RIMKLB, ZMYND8, ERG

Score weaker than -0.2, or not scored (131):
SIK2, ACVR2A, AKIRIN2, SOX11, WIZ, MYO5A, MLXIP, MYH9, CHRNE, SOX5, ZEB1, FBXO45, NOL4L, SLC17A5, BACH2, MORF4L1, ZZZ3, SPNS1, BCL2L1, MEF2C, WNK3, FNDC3A, KLF13, ABCA9, ZNF827,
QKI, KMT2A, TBL1XR1, SOCS6, CIITA, SLC25A22, GNAS, MAP2, ZNF652, NUCKS1, ATP1B1, JMJD1C, FAM241A, UNKL, ATXN7, RBFOX2, NFIB, RASSF3, EML4, JMJD7-PLA2G4B, C6orf47, DHX30, NSUN3, MGAT4A, ABL2,
MEIS1, COL24A1, ABI2, CASZ1, TTBK2, RAB11A, SLC7A11, ANKFY1, SP4, TMEFF2, BTLA, ANKRD33B, SETD1B, ZFP91, ITPR3, MARK3, PHAF1, PTBP3, ARHGAP12, ITPKB, AP5M1, AFF1, PAN3, FNBP1L, NR3C1,
COPS7A, ARHGEF12, TXLNA, NOL7, TNRC18, GPRIN3, RBM27, ANKS1A, ANKRD40, BIRC3, SEMA5B, PPP3R1, IPMK, RNF157, POMGNT1, PURB, PARP8, ELOA, NHSL1, ATXN2, PCDHB15, SPPL2A, SYPL1, ASAP2, ZFP36L2,
NR1D2, RERE, INHBA, SH3GLB1, AC012123.1, CYSLTR2, ZNF644, TET3, ARRDC3, RLF, MSI2, TGFB2, ZFR, SS18, ZNF618, GFAP, HHIP, ADCY9, RREB1, PHF12, THSD4, DIDO1, HIPK1, XIAP, IL1RAPL1,
CA5B, RNF38, HNRNPC, FOXO1, VANGL1, RAP1GAP2
